GO term: atrial cardiac muscle cell development
Species: Danio rerio
Database: Gene Ontology annotations
Description: The process whose specific outcome is the progression of an atrial cardiac muscle cell over time, from its formation to the mature state. Cardiac muscle cells are striated muscle cells that are responsible for heart contraction. The atrium is the part of the heart that receives blood into the organ.
Identifier: GO:0055014
Synonyms: atrial cardiomyocyte development; atrial heart muscle development
Parent terms: is a cardiac muscle cell development; part of atrial cardiac muscle cell differentiation
Aspect: biological process
Evidence codes: IGI genetic interaction

Genes annotated directly (1):
- cyp26a1 (cytochrome P450 family 26 subfamily A member 1): acts upstream of or within, IGI with ZFIN:ZDB-GENO-070411-2, ZFIN:ZDB-MRPHLNO-070410-6 PMID:24667328; IGI with ZFIN:ZDB-MRPHLNO-070410-6, ZFIN:ZDB-MRPHLNO-131002-1, ZFIN:ZDB-MRPHLNO-131002-2 PMID:24667328
